# A101D_SKIN

Organism: Homo sapiens
Source: Harmonizome dataset CCLE Cell Line Proteomics
Set type: cell line
Association: gene-cell line associations by differential expression of genes across cell lines
Measurement: protein expression by mass spectrometry

Melanoma cell line (Cancer Cell Line Encyclopedia)

Genes (345):
FAM107B, HMGN3, KATNA1, CUL7, NCOA4, SNX14, PATZ1, SRSF2, RO60, TRIP10, USP3, ANAPC1, UBE4B, MYL6, ELP5, SUB1, AMFR, UROS, SARAF, BRD1, GID4, MGAT2, STN1, ARID4A, EPHB3,
PRKAR1B, DSC2, ITPA, CA1, ALS2, PPFIBP1, ZNF451, YBX2, SLC25A12, NAT1, ADSS2, ZNF219, FMNL1, PPP1R1B, GPANK1, XPA, FAAP100, USP48, DOCK9, PSMB10, PTPN7, EFHB, PDCL3, PPP1R8, FYTTD1,
MARCHF6, TCEA2, RIPK2, IRF4, DESI1, MRPS22, SEMA4C, BCL11A, COG7, ATE1, NUMB, HNRNPC, RPS27A, LCOR, TMED10, MAP4, ABRACL, NEBL, PTMS, CENPH, APC, TCF7L2, HEBP2, AP3S1, STAM2,
NECTIN2, SDHAF2, RPL21, QNG1, IKZF4, SPECC1L, RNF145, N4BP2, LETM1, VCL, ERCC8, WASH2P, FARP2, MEF2A, NUFIP2, NUP58, WDR5, NME6, CENPU, TOP2A, PDS5B, EPB41L2, CDH13, GHDC, PCNP,
NT5DC2, TERF2IP, LARS2, UNC5B, ALDH1L1, CNPY3, INTS8, LMO7, PCBP2, PRSS8, TGFB1, STT3A, BPGM, PPCDC, TMEM131L, NFYA, CNTN1, CCNH, FSD1, PDRG1, NPTXR, PTPRC, MTSS2, ORMDL2, STRIP1,
MTFP1, CCDC86, NPM1, OSTF1, SOX2, GATC, SRSF3, AURKA, HMGN4, CCT2, FXR1, BAZ1B, PHF20L1, PRKAG1, HNRNPK, TBC1D24, TRIM37, LPP, STK39, PHKA1, TUT4, PPIL1, MAGI1, ATXN10, RTF2,
LRP4, GLCCI1, SERBP1, JUN, ENO1, SMARCD3, HCRT, PARP1, ADAM17, B4GALNT1, TRIP13, YIPF3, AGTPBP1, SP140L, AGFG2, PPP1R14B, MTMR2, CMTM6, PKM, SIRT5, URI1, DSCC1, HLA-A, TOMM70, BCL11B,
NR5A1, MAN2A1, TROAP, TMEM41A, ATP6V1A, ZRANB2, BHMT, PABPC4, MAP4K3, RGS19, MRTFB, CTCF, CBR4, PPP3R2, DDX41, NADK, UBE2R2, ANKRD31, ADIRF, SYAP1, MSH3, MTCO2P12, MRI1, PTGES3, TTC39B,
VPS18, SEPTIN9, WDR74, POTEF, PPP2R5E, FIP1L1, SLC25A1, VAT1L, RGL2, KIF14, HNRNPA1, FBXL18, SEPHS1, EPM2AIP1, BCLAF1, BORCS6, TRAPPC3, KIF5A, FAM169A, POP4, BRD9, CTSC, DPH6, SLC18A1, PHF8,
NAA35, CCDC12, METTL17, UQCRFS1, ATP13A1, APOL2, TBCE, EHD2, AFF1, BCR, NOP53, BECN1, CHEK1, CAMSAP3, UBE2C, COX7A2L, USP1, ANKRD54, SLC2A1, BLOC1S6, NAMPT, EXT2, RPTOR, PSMD10, TAMM41,
VPS33B, PMS1, RNF20, SP100, GANAB, TRAPPC12, TRMT10C, PAX6, POLR2B, CRTC3, SLC19A1, RPL37, APP, NEMP1, PDE4DIP, POR, CALD1, ZNF770, ISCA1, ZRSR2, SNU13, DDB2, DNAJC19, NFKBIL1, TUBGCP5,
ABR, C17orf75, IGF2BP1, INIP, DOCK2, CAPN5, NHERF2, MTNAP1, MCAT, TPX2, FTO, MAP2K7, CANX, RNF157, ANAPC5, KLHL13, HSPH1, MFSD6, ANKRD12, RXRG, SRSF4, ERGIC3, LSM7, TRPC4, ABI1,
PHF5A, CENPV, COG5, EBF4, DHODH, IQGAP3, UPF3A, CPSF4, DNAJC9, PDP1, GRWD1, RDH14, FMN1, SUPT16H, LARP6, PACS2, MICU1, FAU, MYEF2, REPS1, RARS1, BRAF, TJAP1, PRPF8, TBK1,
PFDN6, MPHOSPH6, KHSRP, ZNF609, IK, DDA1, PGLS, RPL27, PPP2R3C, MAT1A, SDCBP2, CHCHD6, JUND, CCNDBP1, LOX, PLBD2, ANXA8, DAZAP2, ESRRA, IDH3A

Link: https://depmap.org/portal/cell_line/A101D_SKIN
